Gene list: PMC5005348-Table 2.XLSX-significantly Up-Transcript ID
Species: Homo sapiens
Database: Enrichr library Rummagene signatures
Study: PMC5005348
Set type: gene sets mined from supplementary tables of open-access papers
Resource: https://rummagene.com/

Labelled up (1686):
A1BG, AAK1, AAR2, ABHD15, ABHD5, ABITRAM, ABL1, ACAD11, ACADVL, ACAP3, ACBD3, ACO1, ACOT7, ACOT8, ACP2, ACSL1, ACTA1, ACTA2, ACTB, ACTC1, ACTG2, ACTN4, ACTR10, ACTR1A, ACTR3,
ADAM10, ADAM12, ADAM19, ADAMTS1, ADAMTS12, ADAMTS14, ADAMTS5, ADAMTS6, ADAMTS9, ADAMTSL1, ADAMTSL4, ADAMTSL5, ADCK2, ADCY7, ADCY9, ADGRA2, ADGRF1, ADGRL2, ADGRL4, ADRA2A, ADSS2, AGAP3, AGRN, AHDC1, AHNAK,
AHSA1, AIDA, AIG1, AK1, ALDH1B1, ALDH2, ALKBH5, ALKBH6, ALPK2, ALPL, AMIGO2, AMOTL2, AMPD2, AMZ1, ANGPTL2, ANGPTL4, ANKLE2, ANKMY2, ANKRD1, ANKRD13A, ANKRD27, ANKRD42, ANKRD44, ANKRD52, ANO4,
ANO7, ANTXR1, ANXA1, ANXA4, ANXA5, AP1S1, AP3S1, AP4M1, AP5Z1, APBA1, APBA3, APBB1IP, APMAP, APRT, AQP1, AQP3, ARCN1, AREG, ARF4, ARHGAP1, ARHGAP23, ARHGEF10, ARHGEF19, ARHGEF40, ARID3A,
ARL1, ARL2BP, ARL8B, ARPC1B, ARPC5, ARPC5L, ARSB, ARSJ, ASB1, ASB2, ASCC3, ASPHD1, ASPHD2, ASPN, ATAD1, ATF1, ATG101, ATOSB, ATOX1, ATP10A, ATP10D, ATP11B, ATP13A2, ATP13A3, ATP6AP2,
ATP6V0E1, ATP6V1D, ATP6V1G1, ATP8B2, AVEN, B2M, B3GALT6, B3GNT2, B4GALNT1, B4GALT1, B4GALT6, B4GALT7, BAG2, BAG3, BAIAP2, BAK1, BCAR3, BCL10, BCL2L1, BCL9L, BECN1, BET1, BFAR, BHLHE40, BICDL1,
BIRC2, BIRC3, BLZF1, BMPR2, BNC1, BNIP3, BOK, BOLA3, BRF2, BRI3, BRK1, BST2, BTBD10, BTBD6, C2CD2L, CALCRL, CALM2, CALY, CAMK2N1, CAMK2N2, CAP1, CAPZA1, CAPZA2, CARD11, CARM1,
CAVIN1, CAVIN2, CAVIN4, CBX4, CCDC158, CCDC6, CCDC92, CCIN, CCN1, CCN2, CCND1, CCND2, CCND3, CCNL2, CCNY, CCS, CD151, CD274, CD276, CD2AP, CD63, CD81, CD82, CDC37L1, CDC42BPB,
CDCP1, CDH10, CDH2, CDIPT, CDK17, CDK2AP2, CDK6, CDK7, CDR2, CDR2L, CDSN, CEBPB, CELSR1, CEMIP2, CENPT, CEP104, CERCAM, CERS5, CFAP45, CFH, CFL1, CFLAR, CHCHD10, CHIC1, CHIC2,
CHM, CHPF, CHPF2, CHRNA1, CHRNB1, CHSY3, CIB1, CILP2, CITED2, CKAP4, CLDN1, CLIC1, CLIC3, CLIC4, CLIP4, CLMP, CLN5, CLPTM1L, CLSTN2, CMIP, CMPK1, CMTM6, CMTM7, CNEP1R1, CNIH1,
CNIH3, CNN1, CNN3, CNOT12, CNPY4, CNST, COBLL1, COG1, COG3, COL12A1, COL15A1, COL1A1, COL1A2, COL4A1, COL4A2, COL4A4, COL5A1, COL5A2, COL6A1, COL6A2, COL6A3, COL7A1, COL8A1, COL8A2, COLGALT1,
COMMD1, COMMD8, COMP, COPB1, COPG1, COPZ2, COQ10B, CORO1C, CORO2B, CORO6, COX20, COX6C, COX7A2L, COXFA4, COXFA4L2, CPE, CPED1, CPPED1, CPQ, CPTP, CRACDL, CREB3, CREB3L1, CREB3L2, CREG1,
CRIM1, CRLF1, CRTAP, CRYL1, CSNK1D, CSNK1G1, CSPG4, CSRP2, CST6, CSTB, CTBS, CTHRC1, CTSD, CTSO, CTSZ, CTTN, CUBN, CXCL12, CYB561D2, CYB5R1, CYB5R3, CYBA, CYGB, CYP1B1, CYP2U1,
CYS1, CYTL1, DAB2, DAD1, DAP, DAPK3, DCAF10, DCAF5, DCBLD1, DCBLD2, DCUN1D3, DDA1, DDAH1, DDX24, DEGS1, DENND1B, DERA, DES, DESI1, DEXI, DGKI, DGUOK, DIMT1, DIP2C, DISP1,
DKK3, DLGAP4, DLX5, DNAH5, DNAJB4, DNAJB6, DNAJB9, DNAJC10, DNAJC3, DNAJC5, DOCK5, DOCK6, DOK4, DOP1B, DPH3, DPH3P1, DPP9, DPYSL3, DR1, DRAM2, DRAP1, DRD4, DSG2, DSP, DSTN,
DUS1L, DUSP1, DUSP10, DUSP11, DUSP14, DUSP3, DUSP5, DUSP6, DUSP7, DUSP8, DVL1, DVL1P1, DYM, DYNC1LI2, DYNLT3, E2F4, ECE1, EDEM1, EDEM3, EDF1, EDIL3, EGR1, EHBP1L1, EHD1, EHD2,
EHD3, EHD4, EIF1, EIF4A2, EIF4E2, EIF5A2, EIF6, ELFN1, ELFN2, ELL2, ELOA, ELOB, ELOVL1, EMB, EMC1, EMC7, EMG1, EMP3, EN1, ENPP1, ENTPD4, ENTPD7, EOGT, EPDR1, EPG5,
EPHA4, EPHX1, EPHX4, EPPK1, EPS15L1, EPS8L2, ERC1, EREG, ERGIC1, ERN1, ERO1A, ERP44, ERRFI1, ETHE1, EVA1A, EVA1B, EVC, EVI5, EXOSC4, EXT1, EXTL1, F13A1, F2R, F2RL1, F3,
F8A1, F8A2, F8A3, FADS3, FAH, FAHD2A, FAHD2B, FAM114A1, FAM120A, FAM120B, FAM174A, FAM174B, FAM219B, FAM229B, FAM234A, FAM50A, FAM8A1, FARP1, FBLIM1, FBN1, FBXL16, FBXL18, FBXL4, FBXL8, FBXO2,
FBXW2, FCHSD1, FGF5, FHDC1, FHL2, FICD, FILIP1L, FKBP10, FKBP14, FKBP8, FKBP9, FLNC, FLYWCH1, FMN1, FN1, FNDC1, FNIP2, FOXD1, FOXF1, FRAS1, FRMD4A, FRMD6, FRMD8, FRMD8P1, FSCN1,
FSTL1, FSTL3, FTL, FUCA1, FURIN, FYN, GABARAPL2, GABBR2, GADD45A, GADD45G, GALNT10, GALNT11, GALNT15, GALNT2, GALNT3, GALNT5, GALNT6, GAPDH, GAS6, GATA3, GBE1, GBP1, GBP2, GBP3, GCLM,
GCN1, GDF15, GDF5, GDF6, GFPT2, GGCX, GINM1, GIT2, GJA1, GJB2, GLIPR1, GLS, GLT8D2, GLTP, GNAI2, GNPNAT1, GNPTAB, GOLGA2, GOLGA3, GOLGA5, GOLPH3, GOLT1B, GOSR2, GPAA1, GPATCH2,
GPC1, GPR108, GPR180, GPR68, GPS1, GPSM1, GPX8, GRB14, GRN, GSAP, GSKIP, GSTM3, GTF2A2, GTF2H4, GTPBP2, GTPBP4, H1-2, H2AC4, H2AC8, H2BC13, H6PD, HABP4, HACD1, HAPLN1, HAPLN3,
HAS1, HBEGF, HCFC2, HCN2, HEATR5A, HECTD2, HECW1, HEG1, HEMK1, HERC3, HES2, HEXA, HGS, HGSNAT, HHIPL1, HID1, HIVEP2, HK2, HMGA2, HMGXB3, HOMER1, HOXB2, HOXB3, HOXB4, HOXB5,
HOXB6, HOXB7, HOXB8, HPCAL1, HPS6, HS3ST3A1, HS3ST3B1, HSD17B6, HSF1, HSF2BP, HSPA12A, HSPA13, HSPA1A, HSPA5, HSPA8, HSPB1, HSPB3, HSPG2, HTR1D, HTR2A, HYCC1, IBTK, ICAM1, IDUA, IER2,
IER3, IFFO2, IFI27, IFI27L1, IFI27L2, IFITM10, IFNGR2, IFRD2, IFT20, IGDCC4, IGF1R, IGF2R, IGFBP5, IGFL2, IGFL3, IGFL4, IGIP, IKBIP, IL10RB, IL11, IL12A, IL27RA, IL6, IL7R, IMP4,
INA, INF2, INHBA, INHBB, INPPL1, INTS13, INTU, IPO13, IPPK, IQGAP1, IQSEC1, IRAK2, IRS1, IRX3, ISG15, ITFG1, ITGA2, ITGB1, ITGB1BP1, ITGB3, ITGB5, ITGB6, ITM2B, ITPKA, ITPKC,
ITPR3, IVNS1ABP, JAGN1, JAZF1, JCAD, JOSD2, KBTBD11, KCNG1, KCNMB4, KCNN4, KCNS1, KCTD10, KCTD11, KCTD21, KCTD4, KCTD5, KCTD9, KDELR1, KDELR2, KDELR3, KDM4B, KDM6B, KIAA0319L, KIAA0513, KIAA1191,
KIAA1217, KIF13B, KIF1C, KIF26B, KIRREL1, KISS1, KLC1, KLF12, KLF2, KLF5, KLF7, KLHL17, KLHL18, KLHL20, KLHL21, KLHL28, KLHL36, KPNA4, KPNA6, KRABD5, KRCC1, KREMEN1, KRT15, KRT17, KRT19,
KRT33A, KRT79, LAMB1, LAMC1, LAMC2, LAMP1, LAMP2, LAMTOR5, LAPTM4A, LARP6, LATS2, LAYN, LBH, LCP1, LDLRAP1, LDOC1, LENG8, LGALS1, LGALS3BP, LGI3, LGR4, LHFPL6, LIF, LIMA1, LIMS1,
LIN37, LMAN1, LMCD1, LMF2, LMO4, LMOD1, LNPK, LOX, LOXL1, LOXL2, LOXL3, LOXL4, LPCAT4, LRATD2, LRCH1, LRP1, LRP10, LRP11, LRPAP1, LRRC17, LRRC41, LRRC59, LRRN4CL, LSM10, LTO1,
LUM, LURAP1L, LYPD6B, LZTR1, MACROH2A1, MAF1, MAFK, MAGT1, MAK16, MAMDC2, MAN1A1, MAN2A1, MAN2B2, MANBA, MAP1A, MAP1LC3A, MAP1LC3B, MAP1LC3B2, MAP1S, MAP2K1, MAP2K7, MAP3K10, MAP3K5, MAP3K6, MAP3K7CL,
MAP4, MAP7D1, MAPK11, MAPK12, MAPRE3, MARCHF3, MARCHF4, MARVELD1, MAST2, MAST3, MATN3, MB21D2, MBOAT2, MBP, MBTPS1, MCAM, MCOLN1, ME1, MEAK7, MED10, MED19, MED31, MEF2D, MELTF, METRNL,
METTL22, METTL3, MFAP3L, MFAP5, MFGE8, MFSD1, MFSD6, MGAT2, MGAT5, MICAL2, MICAL3, MICALL1, MICALL2, MICOS10-NBL1, MICU3, MIER2, MIF, MIGA1, MINDY3, MLLT11, MLLT3, MLPH, MLXIP, MMADHC, MMGT1,
MMP10, MMP11, MMP14, MMP2, MMP24, MMP28, MMP7, MOCOS, MOK, MOSPD1, MPRIP, MPZL1, MRC2, MRPL14, MRPL17, MRPL18, MRPL32, MRPL36, MRPL54, MRTFA, MSC, MSN, MSRB1, MT1X, MT2A,
MTCH1, MTDH, MTMR6, MXRA7, MYDGF, MYH9, MYL12A, MYL12B, MYL9, MYOM3, MYORG, N4BP1, NAA25, NAB1, NAGK, NAGLU, NALCN, NALF1, NAP1L5, NAPG, NAT9, NBAS, NBL1, NBN, NCDN,
NCKAP5L, NCLN, NCSTN, NDFIP2, NDNF, NDST1, NDUFV3, NECTIN2, NECTIN4, NEDD4L, NEDD8, NEK7, NES, NET1, NETO1, NFASC, NFE2L1, NFE2L3, NHSL3, NINJ2, NIPAL3, NIPSNAP3A, NIPSNAP3B, NIT2, NLK,
NLRC5, NLRP10, NMD3, NNMT, NOMO1, NOMO2, NOMO3, NOP10, NOTCH2, NOTCH3, NPAS2, NPDC1, NPHP3, NPLOC4, NPM3, NPPB, NR1H2, NR2F6, NRBF2, NRBP1, NRBP2, NRG1, NRIP3, NT5E, NTM,
NTN1, NUAK1, NUCB1, NUCB2, NUDCD3, NUMBL, NUP42, NUS1, NXPH3, OAZ1, OGFOD1, OGFOD2, OGFRL1, OLFML2A, OMD, ORMDL2, OST4, OSTC, OSTF1, OTULINL, OVCH2, OXSR1, OXTR, P3H3, P3H4,
P4HA3, P4HB, PABPC1L, PACS1, PAFAH2, PALLD, PANK4, PANX1, PAPLN, PAPPA, PAQR3, PAQR7, PARVA, PAWR, PBXIP1, PCED1A, PCMTD1, PCNX1, PCOLCE, PCSK5, PCYOX1, PCYT1A, PDCD1LG2, PDCD6, PDE4DIP,
PDLIM1, PDXDC1, PDXDC2P, PDXK, PELO, PERP, PEX6, PFDN1, PFDN2, PFKFB4, PFN1, PGAM1, PGAM4, PGAP6, PGK1, PGM1, PHETA2, PHLDA2, PHLDA3, PHLDB3, PIAS3, PIBF1, PICALM, PIEZO1, PIGS,
PIK3CD, PINK1, PIP4P2, PKP3, PLA2G15, PLCB4, PLCL1, PLD5, PLEC, PLEK2, PLEKHA3, PLGRKT, PLK3, PLOD1, PLOD2, PLOD3, PLP2, PLPP4, PLPP5, PLXDC2, PLXNA1, PLXNA3, PLXNB2, PLXND1, PMAIP1,
PMEPA1, PMM1, PMM2, PNO1, PNP, PNPLA3, POLD4, POLH, POLK, POLR2K, POLR2L, POLR3D, POLR3E, POLRMT, POMGNT1, POMP, POPDC3, POU3F2, PPFIBP1, PPIB, PPIC, PPM1F, PPM1K, PPME1, PPP1R12C,
PPP1R13B, PPP1R3C, PPP2R3A, PPP2R5B, PPP6R1, PPRC1, PRADC1, PRAF2, PRDX4, PRDX5, PREB, PRICKLE2, PRKAB2, PRKCI, PROCR, PRRC1, PRSS22, PRSS23, PRXL2C, PSMA6, PSMD2, PSMD5, PSMD8, PSME4, PTCHD4,
PTDSS1, PTGDS, PTGER2, PTP4A1, PTPN1, PTPN14, PTPN21, PTPN23, PTPRE, PTRH1, PTRH2, PTS, PTTG1IP, PUSL1, PXDN, PYCR1, PYGL, PYROXD1, R3HDM4, RAB11FIP5, RAB15, RAB1A, RAB23, RAB32, RAB3B,
RAB40A, RAB40AL, RAB40B, RABAC1, RABGAP1L, RABGEF1, RAC2, RAD23A, RAD23B, RALB, RANBP17, RAPGEF2, RAPH1, RARRES2, RASA1, RASA2, RASGRF2, RASL12, RASSF3, RASSF4, RBMS2, RBP1, RCN3, RECK, REEP5,
RELB, RER1, REXO2, RFLNB, RFNG, RFTN1, RFX8, RGMB, RGS1, RGS16, RGS2, RGS3, RHBDF1, RHOA, RHOD, RHOG, RHOJ, RIC8A, RIGI, RILPL1, RING1, RINT1, RIOK3, RIPK2, RIT1,
RNASEH2C, RNASEL, RNASET2, RNF111, RNF122, RNF149, RNF181, RNF217, RNFT1, ROCK1, ROR1, ROS1, RPF2, RPL27, RPN1, RPS19BP1, RPS27A, RPS6KA2, RRAGA, RRAS, RRN3, RRN3P2, RRP12, RRP8, RTL8A,
RTL8B, RTL8C, RUSC2, RWDD4, RXYLT1, S100A10, S100A11, S100A16, S100A6, S1PR3, SACK1G, SACK1H, SAMD3, SAMD4A, SAMD9L, SARAF, SAT1, SBDS, SBF1, SCRG1, SCT, SCYL2, SDC4, SDHB, SEC11C,
SEC16A, SEC16B, SEC22B, SEC23A, SEC24A, SEC24D, SEC61A1, SEC61B, SEC61G, SEC62, SEC63, SEL1L, SELENOM, SELENOT, SELENOW, SEMA3C, SEMA3F, SEMA4F, SENP5, SEPTIN11, SERINC1, SERINC3, SERP1, SERPINE1, SERPINF1,
SERTAD1, SERTAD2, SETD3, SETD7, SF3B5, SFRP4, SFT2D1, SGCB, SGK1, SGMS1, SGPP1, SGSH, SGTB, SH2B3, SH3BGRL, SH3BGRL2, SH3BGRL3, SH3BP5L, SH3GLB2, SH3PXD2A, SH3PXD2B, SH3RF2, SH3RF3, SH3TC1, SHARPIN,
SHB, SHOC2, SHROOM2, SHROOM3, SIAH2, SIK1, SIK3, SIPA1L1, SIRT7, SIX3, SKIC2, SLAMF8, SLC10A3, SLC15A4, SLC16A2, SLC17A5, SLC17A9, SLC19A2, SLC1A1, SLC1A5, SLC20A1, SLC20A2, SLC22A4, SLC22A5, SLC25A20,
SLC25A28, SLC25A32, SLC2A1, SLC2A10, SLC2A13, SLC2A14, SLC2A3, SLC30A4, SLC30A5, SLC31A2, SLC35A3, SLC35D1, SLC35D2, SLC35E1, SLC35F5, SLC36A1, SLC38A10, SLC38A5, SLC3A2, SLC41A2, SLC44A1, SLC45A1, SLC45A4, SLC49A3, SLC71A2,
SLC7A1, SLC7A11, SLC7A5, SLC9A7, SLC9D1, SLFN5, SLIT3, SLITRK1, SLITRK6, SMAGP, SMAP2, SMG5, SMIM3, SMURF2, SNAI2, SND1, SNED1, SNPH, SNTB2, SNX24, SORCS3, SOWAHC, SPARC, SPATA18, SPATA20,
SPATS2, SPCS1, SPCS3, SPHK1, SPOCD1, SPR, SPRED2, SPRN, SPRYD3, SPRYD7, SPTBN1, SPTBN2, SPTBN5, SPTLC2, SRP68, SRPRB, SRPX2, SRXN1, SSC5D, SSH1, SSH2, SSR1, SSR3, SSU72, ST3GAL2,
ST8SIA2, STAC, STAM2, STARD13, STIM1, STIMATE, STK10, STK17B, STK25, STK32B, STK38, STK38L, STK39, STOML1, STRAP, STUB1, STX12, STX1B, STX4, STYK1, STYXL1, SULT4A1, SURF4, SUSD1, SUSD6,
SVIL, SWI5, SYDE2, SYNC, SYNGR2, SYNPO, TACSTD2, TAF13, TAF7, TAGLN, TALDO1, TANGO2, TANGO6, TAP1, TARS1, TBC1D10B, TBC1D2, TBC1D25, TBC1D4, TBC1D8B, TBC1D9, TBX1, TBX18, TCFL5, TDG,
TEAD3, TENM2, TENM3, TERF2IP, TESK1, TEX2, TFAP2A, TFE3, TGFBI, TGFBR2, TGM2, THBS1, THBS2, THEMIS2, THSD4, THY1, TICAM1, TIMM17A, TIMM8A, TIMM9, TIMP1, TIMP2, TIMP3, TIPRL, TLCD2,
TLL2, TLN1, TM2D1, TM7SF3, TM9SF4, TMBIM1, TMED10, TMED2, TMED3, TMED7, TMED7-TICAM2, TMED9, TMEFF2, TMEM106A, TMEM109, TMEM117, TMEM120A, TMEM120B, TMEM138, TMEM141, TMEM165, TMEM167A, TMEM167B, TMEM175, TMEM178A,
TMEM181, TMEM200A, TMEM215, TMEM263, TMEM35B, TMEM39A, TMEM43, TMEM45A, TMEM59, TMEM63A, TMEM63B, TMEM87B, TMEM9B, TMF1, TMOD3, TMSB10, TNFAIP1, TNFAIP2, TNFAIP3, TNFRSF10A, TNFRSF10B, TNFRSF10C, TNFRSF10D, TNFRSF11B, TNFRSF12A,
TNFRSF1A, TNFRSF21, TNFSF10, TNFSF4, TNFSF9, TNNC1, TNS1, TOLLIP, TOM1L2, TOR1A, TOR1AIP1, TOR1B, TOR4A, TP53I13, TPBG, TPM1, TPM2, TPM4, TPPP, TPRG1L, TPST1, TPST2, TPT1, TPT1P8, TRADD,
TRAK1, TRAK2, TRAM1, TRAM2, TRAPPC10, TRAPPC4, TRHDE, TRIB1, TRIB3, TRIM16, TRIM16L, TRIM35, TRIM58, TRIO, TRIP12, TRNP1, TRPV2, TSC22D2, TSC22D3, TSHZ3, TSKU, TSLIG3A, TSPAN10, TSPAN13, TSPAN2,
TSPAN31, TSPAN5, TSPAN9, TSPYL1, TSPYL6, TSR3, TSSC4, TTC7B, TTLL11, TTLL7, TUBA1A, TUBA1C, TUBA4A, TUBB2A, TUBB6, TUBGCP6, TUFT1, TUSC3, TVP23B, TVP23C, TVP23C-CDRT4, TWIST2, TWSG1, TXN, TXNDC11,
TXNDC5, TXNDC9, TXNIP, TYK2, UAP1, UAP1L1, UBA6, UBC, UBE2B, UBE2F, UBE2M, UBE2Q2, UBE2Z, UBE3C, UBL3, UBL4A, UBQLN2, UBR3, UBTD1, UCHL1, UCHL3, UCK2, UCN2, UCP2, UFM1,
UGCG, UGGT2, UGP2, UHRF2, ULBP1, ULBP2, ULBP3, UQCC5, UQCRQ, USO1, USP10, USP12, USP25, USP36, USP53, VAMP1, VAMP2, VAMP3, VAMP5, VASP, VCL, VEGFC, VKORC1, VKORC1L1, VMP1,
VOPP1, VPS36, VPS53, VSTM2L, VTI1B, WDR41, WDR55, WFDC3, WIPI1, WNK4, WNT5A, WNT7B, WNT9A, WSB1, WSB2, WWC2, WWP1, XDH, XPO6, XYLT2, YBX3, YIF1A, YIPF3, YJU2B, YKT6,
YPEL2, YTHDF1, YWHAG, YWHAZ, ZBTB38, ZBTB4, ZBTB47, ZBTB7A, ZCCHC17, ZDHHC1, ZDHHC18, ZDHHC2, ZDHHC5, ZDHHC7, ZDHHC8, ZFAND2A, ZFC3H1, ZFHX2, ZFP36, ZFP64, ZFPL1, ZHX3, ZMYM6, ZNF23, ZNF266,
ZNF365, ZNF469, ZNF561, ZNF562, ZNF622, ZNF710, ZNFX1, ZNHIT1, ZNRD2, ZPR1, ZSWIM6
